Organism: Sus scrofa
Source: miEAA, miRTarBase mature

microRNAs (2):
ssc-miR-27b-3p ssc-miR-130b-3p

microRNA set: PPARG
